Organism: Homo sapiens
Source: miEAA, miRWalk GO mature

microRNAs (160):
hsa-miR-877-3p hsa-miR-421 hsa-miR-1303 hsa-miR-26a-5p hsa-miR-93-5p hsa-miR-193b-3p hsa-miR-30c-5p hsa-miR-146a-5p hsa-miR-671-5p hsa-miR-182-5p hsa-miR-214-3p hsa-miR-330-5p hsa-miR-199b-5p hsa-miR-30e-5p hsa-miR-484 hsa-miR-1913 hsa-miR-93-3p hsa-let-7f-5p hsa-miR-652-3p hsa-miR-122-5p hsa-miR-195-5p hsa-miR-335-5p hsa-miR-30b-3p hsa-miR-629-3p hsa-miR-30d-5p
hsa-miR-193a-3p hsa-miR-505-3p hsa-miR-423-5p hsa-miR-1-3p hsa-miR-378a-3p hsa-miR-320a-3p hsa-miR-301a-3p hsa-let-7i-5p hsa-miR-106a-5p hsa-miR-3679-3p hsa-miR-185-5p hsa-miR-29c-3p hsa-miR-378a-5p hsa-miR-30b-5p hsa-miR-181a-5p hsa-miR-940 hsa-miR-15a-5p hsa-miR-373-3p hsa-miR-1236-3p hsa-miR-19b-3p hsa-miR-151a-5p hsa-let-7b-5p hsa-miR-342-5p hsa-miR-149-5p hsa-miR-196a-5p
hsa-miR-760 hsa-miR-1260b hsa-miR-106b-3p hsa-miR-374b-5p hsa-miR-935 hsa-miR-296-3p hsa-miR-199a-5p hsa-miR-23b-3p hsa-miR-27b-3p hsa-miR-130b-3p hsa-miR-30a-3p hsa-miR-339-5p hsa-miR-99a-5p hsa-miR-148a-3p hsa-miR-425-3p hsa-miR-20a-5p hsa-miR-222-3p hsa-miR-101-3p hsa-miR-18a-5p hsa-miR-10a-5p hsa-miR-148b-3p hsa-miR-17-5p hsa-miR-181b-5p hsa-miR-24-3p hsa-miR-186-5p
hsa-miR-98-5p hsa-miR-197-3p hsa-miR-532-3p hsa-miR-361-5p hsa-miR-124-3p hsa-miR-100-5p hsa-miR-877-5p hsa-miR-424-5p hsa-miR-130a-3p hsa-miR-140-5p hsa-miR-15b-5p hsa-miR-106b-5p hsa-miR-423-3p hsa-miR-183-5p hsa-miR-223-3p hsa-miR-30c-2-3p hsa-miR-590-3p hsa-miR-375-3p hsa-miR-1301-3p hsa-miR-99b-5p hsa-miR-769-5p hsa-miR-27a-3p hsa-miR-1180-3p hsa-miR-31-5p hsa-miR-29b-2-5p
hsa-miR-504-5p hsa-miR-340-3p hsa-miR-324-5p hsa-miR-874-3p hsa-miR-744-5p hsa-miR-199a-3p hsa-miR-18b-5p hsa-miR-32-5p hsa-miR-30a-5p hsa-let-7g-5p hsa-miR-342-3p hsa-miR-23a-3p hsa-miR-26b-5p hsa-miR-7-5p hsa-miR-192-5p hsa-miR-92a-3p hsa-miR-324-3p hsa-miR-25-3p hsa-miR-16-5p hsa-let-7a-5p hsa-miR-215-5p hsa-miR-34b-5p hsa-miR-615-3p hsa-miR-363-3p hsa-miR-128-3p
hsa-miR-96-5p hsa-miR-769-3p hsa-miR-326 hsa-miR-1296-5p hsa-miR-18a-3p hsa-miR-503-5p hsa-miR-1226-3p hsa-miR-130b-5p hsa-miR-146b-5p hsa-miR-132-3p hsa-miR-22-3p hsa-miR-7-1-3p hsa-miR-125a-5p hsa-miR-328-3p hsa-let-7c-5p hsa-miR-125b-5p hsa-miR-331-3p hsa-let-7e-5p hsa-miR-548b-3p hsa-miR-92b-3p hsa-miR-103a-3p hsa-miR-340-5p hsa-miR-505-5p hsa-miR-133b hsa-miR-155-5p
hsa-miR-345-5p hsa-miR-34c-5p hsa-miR-221-3p hsa-miR-129-2-3p hsa-miR-455-3p hsa-miR-34a-5p hsa-miR-21-5p hsa-miR-212-3p hsa-miR-10b-5p hsa-miR-1307-3p

microRNA set: GO0016607 nuclear speck
